sensitive to ansamitocin P-3
Schizosaccharomyces pombe, PomBase single-locus phenotype annotations

A phenotype observed in the vegetative growth phase of the life cycle in which cells show increased sensitivity to ansamitocin P-3. Cells stop growing (and may die) at a concentration of ansamitocin P-3 that allows wild type cells to grow.

Identifier: FYPO:0001844
Synonyms: hypersensitive to ansamitocin P-3; sensitive to ansamitocin P-3 during vegetative growth
Parent terms: is a increased sensitivity to chemical during vegetative growth

Genes whose perturbation gives this phenotype (1):
- nda3 (beta-1 tubulin): nda3-I100N (amino_acid_mutation, Not assayed or wild type, cell growth assay) PMID:2274023
